Term: paroxysmal nocturnal hemoglobinuria
Species: Homo sapiens
Database: DISEASES (Jensen lab), knowledge channel; confidence from 1 to 5
Description: An acquired hemolytic anemia that is characterized by abdominal pain, hematuria, esophageal dysmotility and thrombosis, has material basis in defect in the cell membrane glycosyl phosphatidylinositols that protect red blood cells from the innate complement immune system.
Identifier: DOID:0060284
Synonyms: cold paroxysmal hemoglobinuria; Marchiafava Micheli Syndrome; paroxysmal hemoglobinuria
Parent terms: is a myelodysplastic syndrome; is a hemoglobinuria

Genes annotated directly (2):
- PIGA (phosphatidylinositol glycan anchor biosynthesis class A): confidence 5, MedlinePlus
- PIGT (phosphatidylinositol glycan anchor biosynthesis class T): confidence 5, MedlinePlus
